# HOXC11

Organism: Homo sapiens
Source: miEAA, miRTarBase mature

microRNAs (23):
hsa-miR-6808-5p, hsa-miR-3606-3p, hsa-miR-513a-5p, hsa-miR-4789-3p, hsa-miR-4708-3p, hsa-miR-3714, hsa-miR-1273c, hsa-miR-466, hsa-miR-3683, hsa-miR-513a-3p, hsa-miR-940, hsa-miR-3150b-5p, hsa-miR-484, hsa-miR-106a-5p, hsa-miR-6893-5p, hsa-miR-27b-3p, hsa-miR-27a-3p, hsa-miR-320b, hsa-miR-4643, hsa-miR-3150a-5p, hsa-miR-744-5p, hsa-miR-513c-3p, hsa-miR-3120-3p
